# histone H3-K36 demethylation (GO:0070544)

Organism: Mus musculus
Source: miEAA, GO Annotations indirect mature

microRNAs (16):
- mmu-miR-19b-3p
- mmu-miR-7b-5p
- mmu-miR-425-5p
- mmu-miR-106b-5p
- mmu-miR-721
- mmu-miR-130a-3p
- mmu-miR-20b-5p
- mmu-miR-291b-3p
- mmu-miR-301b-3p
- mmu-miR-106a-5p
- mmu-miR-130b-3p
- mmu-miR-17-5p
- mmu-miR-19a-3p
- mmu-miR-93-5p
- mmu-miR-301a-3p
- mmu-miR-20a-5p
